Gene set: Psub2(WBbt:0006873)
Species: Caenorhabditis elegans
Database: WormEnrichr library Anatomic Associations WormBase 2018
Set type: genes associated with an anatomical structure

Genes (21):
- cyb-3 (G2/mitotic-specific cyclin-B3)
- ftt-2 (14-3-3 domain-containing protein;14-3-3-like protein 2)
- gpa-16 (Guanine nucleotide-binding protein alpha-16 subunit)
- inx-3 (Innexin-3)
- klp-16 (Kinesin motor domain-containing protein)
- meg-1 (Protein meg-1)
- mes-1 (Protein mes-1)
- mes-3 (Polycomb protein mes-3)
- mrg-1 (Mortality factor related protein 1)
- nhr-2 (Nuclear hormone receptor family member nhr-2)
- nos-3 (Nanos-type domain-containing protein)
- oma-1 (CCCH-type zinc finger protein oma-1)
- ooc-5 (Torsin-like protein)
- par-6 (Partitioning defective protein 6)
- pie-1 (Pharynx and intestine in excess protein 1)
- plp-1 (Transcriptional activator plp-1)
- scc-1 (Sister chromatid cohesion protein 1)
- spn-4 (RRM domain-containing protein)
- sun-1 (Sun domain-containing protein 1)
- vha-6 (V-type proton ATPase 116 kDa subunit a 3)
- wrm-1 (Armadillo repeat-containing protein wrm-1)
